Organism: Sus scrofa
Source: Gene Ontology annotations
Aspect: biological process
Evidence codes: IBA biological aspect of ancestor; IEA electronic annotation

Genes annotated directly (1):
- GALC (galactosylceramidase): involved in, IEA; IBA

GO term: galactosylceramide catabolic process
The chemical reactions and pathways resulting in the breakdown of galactosylceramides, any compound formed by the replacement of the glycosidic hydroxyl group of a cyclic form of galactose by a ceramide group.
Identifier: GO:0006683
Synonyms: galactosylceramide breakdown; galactosylceramide catabolism; galactosylceramide degradation
Parent terms: is a galactosylceramide metabolic process; is a galactolipid catabolic process; is a glycosylceramide catabolic process
